Organism: Homo sapiens
Source: ChEA3 tissue library, upper GI
Content: genes co-expressed with the factor in samples of this tissue

Co-expressed genes (300):
TEKT5 CD200R1L GAPDHP39 RP11-432F4.2 CTD-2315A10.2 RPL21P109 OR6C4 RP11-451O13.1 RP11-93H12.3 AC245015.1 CEP57L1P1 RP11-678D18.1 CTC-448F2.3 RP11-440K22.1 SLC22A10 RP11-296O14.1 RP13-75G22.1 RP11-446E24.4 CTC-260E6.2 ROPN1 AC105399.2 RP11-570P14.1 RP11-134F2.7 SLC22A3 RP11-435F13.2
DNAH1 AC108039.1 OR10R1P NTSR1 RP11-83J16.1 RO60 PLLP SHC4 POLRMT LONP2 LAMP5 PPEF2 AC007560.1 ROCK2 ATP8A2P3 UAP1L1 KRT18P31 AC109631.1 MYH8 CEP295NL GIPC3 RPSAP43 SNX1 RNF138P1 ABCA8
DST LSM1P1 PRDX3P4 SUGP2 CHAD ITGAE RP11-73M18.11 MYO15B RNF133 DEPTOR HEY1 PNPLA7 RAB11FIP1P1 RP11-1212A22.1 ATXN2 PLCG2 PCDHGA4 NANOGP5 FRAS1 TNRC18P1 SEMA3B GOLGA2 ALPK2 EP400P1 SAMD9L
RP11-521A24.1 MTRNR2L6 RP11-618I10.1 PLP1 KRT8P36 ABCC3 RP11-467I20.3 CYP27A1 RP11-351O1.4 ITGA1 SYNE1 ZAP70 RP13-140E4.1 HINT2P1 RPL37P6 KIF13B CTB-133G6.1 PILRB TMEM270 TM4SF18 RALGAPA2 KMT2C RP11-379K17.9 WDR27 CYP4A11
AMDHD1 RP11-472I20.6 CDK13 TMEM253 AC006116.27 GS1-165B14.2 ZBTB44 RP11-974F13.5 DDX17 TAS2R5 TRPS1 AC096921.2 FAM111A MACF1 ZC3H3 RGMB PKD1P1 RP5-1041C10.3 RP11-497H16.5 SEPTIN7P7 RP1-224A6.8 TLN2 MTRNR2L8 RAB6C KRT18P57
AKAP13 PRDM16 EML2 RP11-407N17.3 YBX1P4 SRRM2 FRYL RP11-400G3.5 APOL4 CABIN1 BCAN ATP6V1G1P4 XRN1 FER1L4 ZNF33BP1 SPTBN1 NANOGP4 RIMBP3C RP11-57K17.1 HNRNPH1 PHB1P6 IKBKGP1 TAS2R15P EPS8L3 INF2
SHLD3 RP11-835E18.4 PARVA RP11-10F11.4 AFAP1L1 GABRR2 PARP4 SOX10 RP11-208G20.3 YBX1P8 WASH5P CTC-398G3.6 RP11-488L18.4 RP11-346E8.1 CDC42BPA HMGB1P14 SMG1P3 IL6ST SSH2 RNF213 RP11-1236K1.8 AC003080.4 RP4-814D15.1 KNOP1P2 BRCC3P1
MTRNR2L1 NID1 NRSN1 AC013461.1 GJA1P1 RP11-314N13.10 SDHAP2 ST6GALNAC5 MTRNR2L2 PTCH2 ZNF620 CTA-351J1.1 PCDHGB3 UTRN CEP192 POU5F1P4 BCKDHB SMOC2 STARD9 TMEM165 PKD1 UBR4 FAT3 OSTCP8 IFNK
DTX2P1 AC073850.6 MINAR1 PSMD10P1 PRELID1P3 MTERF2 SMG1P1 PI4KA YLPM1 EFCC1 AC130360.7 NBPF20 VPS13B MYLK KCTD7 RP11-468H14.1 OMP NOTCH2NLA ZNF875 MTRNR2L10 CHCHD4P5 C21orf140 CDCA4P4 SDCBPP1 ADCY6
CTDSP2 RP11-359B20.1 USP34 SYNE2 BANP CTB-78O21.1 MESTP1 TAS2R31 DGKD TYRO3P LUC7L2 KB-226F1.4 TTC3 CAPN8 GS1-124K5.12 CACNA1G ZBTB16 TPP2 DOCK3 GALNT12 CD79B DCHS1 LRP5 RP11-576N17.3 AR
SCML2P2 TPM1 REEP3 H1-4 EPC2 ASAH2B RSPH6A CHMP4BP1 TPM3P1 RP11-484D2.3 GTF2A1L RP11-631M6.3 BIRC6 ELOA3P GRIK3 SNX18P9 AC003989.4 RP5-1049G16.4 ATM EEF1A1P22 FREM2 MROH1 MTF1 MLPH EGLN3P1
RP4-620E11.4 LLGL2 LRP1 SNRPGP4 MTND4P14 RP11-508N12.3 PHB1P5 DIDO1 COG6 MATN4 RP11-177N22.2 DNHD1 RP1-37M3.8 MYRF IL17REL RP11-537E18.1 ZZEF1 ARHGEF16 DRICH1 FP325331.1 CYP2A7 TEAD1 AFG1L ERN2 STPG3

Transcription factor: ZNF160 (zinc finger protein 160)
